Organism: Homo sapiens
Source: Enrichr library PFOCR Pathways 2023
Set type: genes read from a pathway figure of a published paper
Resource: https://pfocr.wikipathways.org/

Genes (9):
- PDK1 (pyruvate dehydrogenase kinase 1)
- TSC1 (TSC complex subunit 1)
- RHEB (Ras homolog, mTORC1 binding)
- TSC2 (TSC complex subunit 2)
- RICTOR (RPTOR independent companion of MTOR complex 2)
- MTOR (mechanistic target of rapamycin kinase)
- ULK1 (unc-51 like autophagy activating kinase 1)
- ATG13 (autophagy related 13)
- SGK1 (serum/glucocorticoid regulated kinase 1)

Gene list: PMC3633815 F1
Study: PMC3633815
